# cysteine-type endopeptidase activity

Organism: Xenopus tropicalis
Source: Gene Ontology annotations
Aspect: molecular function
Evidence codes: IBA biological aspect of ancestor; IEA electronic annotation; ISS sequence or structural similarity

Catalysis of the hydrolysis of internal, alpha-peptide bonds in a polypeptide chain by a mechanism in which the sulfhydryl group of a cysteine residue at the active center acts as a nucleophile.

Genes annotated directly (1):
- usp16 (ubiquitin specific peptidase 16): enables, ISS; IEA

Genes annotated directly: enables, IEA; IBA (16):
- casp6 (caspase 6)
- ctsf (cathepsin F)
- casp3.2 (caspase 3, gene 2)
- casp1 (caspase 1)
- espl1 (extra spindle pole bodies like 1, separase)
- casp7 (caspase 7)
- ctsl (cathepsin L)
- ctsk (cathepsin K)
- ctss (cathepsin S)
- ctsb (cathepsin B)
- casp9 (caspase 9)
- ctss.2 (cathepsin S gene 2)
- ctsh (cathepsin H)
- lgmn (legumain)
- casp2 (caspase 2)
- XB5812047 (provisional ortholog of caspase 7)

Genes annotated directly: enables, ISS (5):
- usp33 (ubiquitin specific peptidase 33)
- usp20 (ubiquitin specific peptidase 20)
- usp30 (ubiquitin specific peptidase 30)
- usp15 (ubiquitin specific peptidase 15)
- usp10 (ubiquitin specific peptidase 10)

Genes annotated directly: enables, IEA (9):
- blmh (bleomycin hydrolase)
- casp10 (caspase 10)
- casp3 (caspase 3, gene 1)
- casp8 (caspase 8)
- cflar (CASP8 and FADD like apoptosis regulator)
- malt1 (MALT1 paracaspase)
- pcasp3 (paracaspase 3)
- usp1 (ubiquitin specific peptidase 1)
- usp48 (ubiquitin specific peptidase 48)

Genes annotated directly: enables, IBA (19):
- ctsk.4 (cathespin K gene 4)
- atg4a (autophagy related 4A cysteine peptidase)
- atg4d (autophagy related 4D, cysteine peptidase)
- LOC100492634
- capn7 (calpain 7)
- LOC100498084 (cathepsin S)
- XB986811 (cathepsin K gene 3)
- ctsz (cathepsin Z)
- LOC105947118
- LOC105948322
- LOC116406764 (cathepsin L1-like)
- LOC100496172 (ervatamin-C)
- ctsc (cathepsin C)
- LOC116406662 (cathepsin S-like)
- LOC100124852 (uncharacterized LOC100124852)
- atg4c (autophagy related 4C, cysteine peptidase)
- LOC105945585 (cathepsin S)
- atg4b (autophagy related 4B, cysteine peptidase)
- ctsw (cathepsin W)

Further genes annotated to more specific terms (28):
- adgb (androglobin)
- capn1 (calpain 1, (mu/I) large subunit)
- capn10 (calpain 10)
- capn10l (calpain 10-like)
- capn11 (calpain 11, (mu/I) large subunit a)
- capn12 (calpain 12)
- capn13 (calpain 13)
- capn14 (calpain 14)
- capn15 (calpain 15)
- capn2 (calpain 2)
- capn3 (calpain 3)
- capn5 (calpain 5)
- capn6 (calpain 6)
- capn8 (calpain 8 gene 1)
- capn8.3 (calpain 8 gene 3)
- capn8.5 (calpain 8 gene 5)
- capn8.6 (calpain 8 gene 6)
- capn9 (calpain 9)
- LOC100495090 (calpain-5-like)
- LOC100495980 (calpain-2 catalytic subunit)
- LOC101730581 (calpain-8)
- LOC101731595 (calpain-8-like)
- LOC108647647 (calpain-8-like)
- LOC116410873 (calpain-2 catalytic subunit-like)
- pigk (phosphatidylinositol glycan anchor biosynthesis class K)
- senp6 (SUMO specific peptidase 6)
- senp7 (SUMO specific peptidase 7)
- XB5844015 (provisional ortholog of calpain 2)

Identifier: GO:0004197
Synonyms: thiol endopeptidase activity
Parent terms: is a endopeptidase activity; is a cysteine-type peptidase activity
Child terms with annotated genes: GPI-anchor transamidase activity (1); calcium-dependent cysteine-type endopeptidase activity (26); ubiquitin-like protein-specific endopeptidase activity (2)
